# positive regulation of glucose metabolic process (GO:0010907)

Organism: Rattus norvegicus
Source: miEAA, GO Annotations indirect mature

microRNAs (3):
rno-miR-139-5p rno-miR-29a-3p rno-miR-30a-5p
